# detection of chemical stimulus involved in sensory perception of pain

Organism: Mus musculus
Source: Gene Ontology annotations
Aspect: biological process
Evidence codes: IBA biological aspect of ancestor; IDA direct assay; IEA electronic annotation; IMP mutant phenotype; ISO sequence orthology

The series of events involved in the perception of pain in which a chemical stimulus is received and converted into a molecular signal.

Genes annotated directly (4):
- Cartpt (CART prepropeptide): involved in, ISO; IEA
- Asic3 (acid-sensing ion channel 3): acts upstream of or within, IMP PMID:11754838; IMP PMID:12060708 | involved in, ISO
- Trpa1 (transient receptor potential cation channel, subfamily A, member 1): acts upstream of or within, IMP PMID:16564016; IMP PMID:16630838; IDA PMID:18272293; IMP PMID:18297068; 1 more | involved in, IBA
- Trpv1 (transient receptor potential cation channel, subfamily V, member 1): acts upstream of or within, IDA PMID:18272293; IMP PMID:18297068

Identifier: GO:0050968
Synonyms: perception of pain, detection of chemical stimulus; perception of pain, sensory detection of chemical stimulus; perception of pain, sensory transduction of chemical stimulus; sensory detection of chemical stimulus during perception of pain; sensory transduction of chemical stimulus during perception of pain
Parent terms: is a detection of chemical stimulus involved in sensory perception; part of sensory perception of pain
